MIR155 (Homo sapiens): relations recorded in curated interaction databases

MIR155 interacts with ADARB1 (BioGRID) [PMID 28431233]; APOBEC3B (BioGRID) [PMID 28431233]; ATF1 (BioGRID) [PMID 28431233]; C1QBP (BioGRID) [PMID 28431233]; CELF1 (BioGRID) [PMID 28431233]; CELF2 (BioGRID) [PMID 28431233]; CPSF1 (BioGRID) [PMID 28431233]; CPSF6 (BioGRID) [PMID 28431233]; CPSF7 (BioGRID) [PMID 28431233]; DARS1 (BioGRID) [PMID 28431233]; DDX1 (BioGRID) [PMID 28431233]; DDX21 (BioGRID) [PMID 28431233]; DDX3X (BioGRID) [PMID 28431233]; DHX36 (BioGRID) [PMID 28431233]; DHX37 (BioGRID) [PMID 28431233]; EIF2AK2 (BioGRID) [PMID 28431233]; EPRS1 (BioGRID) [PMID 28431233]; ERAL1 (BioGRID) [PMID 28431233]; ESRP1 (BioGRID) [PMID 28431233]; FAM98A (BioGRID) [PMID 28431233]; FUS (BioGRID) [PMID 28431233]; G3BP2 (BioGRID) [PMID 28431233]; HNRNPA0 (BioGRID) [PMID 28431233]; HNRNPA1 (BioGRID) [PMID 28431233]; HNRNPA2B1 (BioGRID) [PMID 28431233].
MIR155 interacts with HNRNPA3 (BioGRID) [PMID 28431233]; HNRNPF (BioGRID) [PMID 28431233]; HNRNPH1 (BioGRID) [PMID 28431233]; HNRNPH2 (BioGRID) [PMID 28431233]; HNRNPH3 (BioGRID) [PMID 28431233]; HNRNPK (BioGRID) [PMID 28431233]; HNRNPL (BioGRID) [PMID 28431233]; HNRNPM (BioGRID) [PMID 28431233]; HNRNPR (BioGRID) [PMID 28431233]; IARS1 (BioGRID) [PMID 28431233]; IGF2BP1 (BioGRID) [PMID 28431233]; IGF2BP2 (BioGRID) [PMID 28431233]; IGF2BP3 (BioGRID) [PMID 28431233]; KARS1 (BioGRID) [PMID 28431233]; KNOP1 (BioGRID) [PMID 28431233]; LARP7 (BioGRID) [PMID 28431233]; LIN28A (BioGRID) [PMID 28431233]; LRPPRC (BioGRID) [PMID 28431233]; MARS1 (BioGRID) [PMID 28431233]; MATR3 (BioGRID) [PMID 28431233]; MSI2 (BioGRID) [PMID 28431233]; NOL6 (BioGRID) [PMID 28431233]; NONO (BioGRID) [PMID 28431233]; NUDT21 (BioGRID) [PMID 28431233]; PDCD11 (BioGRID) [PMID 28431233].
MIR155 interacts with PRMT1 (BioGRID) [PMID 28431233]; PTBP1 (BioGRID) [PMID 28431233]; PTBP3 (BioGRID) [PMID 28431233]; PUF60 (BioGRID) [PMID 28431233]; PURA (BioGRID) [PMID 28431233]; QARS1 (BioGRID) [PMID 28431233]; RARS1 (BioGRID) [PMID 28431233]; RBFOX2 (BioGRID) [PMID 28431233]; RBM14 (BioGRID) [PMID 28431233]; RBM14-RBM4 (BioGRID) [PMID 28431233]; RBM17 (BioGRID) [PMID 28431233]; RBM4 (BioGRID) [PMID 28431233]; RBMS2 (BioGRID) [PMID 28431233]; RTCA (BioGRID) [PMID 28431233]; RTCB (BioGRID) [PMID 28431233]; SF1 (BioGRID) [PMID 28431233]; SF3A1 (BioGRID) [PMID 28431233]; SF3A3 (BioGRID) [PMID 28431233]; SF3B1 (BioGRID) [PMID 28431233]; SF3B2 (BioGRID) [PMID 28431233]; SF3B3 (BioGRID) [PMID 28431233]; SF3B4 (BioGRID) [PMID 28431233]; SFPQ (BioGRID) [PMID 28431233]; SPOUT1 (BioGRID) [PMID 28431233]; STRBP (BioGRID) [PMID 28431233].
MIR155 interacts with SUGP2 (BioGRID) [PMID 28431233]; SYMPK (BioGRID) [PMID 28431233]; SYNCRIP (BioGRID) [PMID 28431233]; TAF15 (BioGRID) [PMID 28431233]; TENT2 (BioGRID) [PMID 28431233]; TRA2A (BioGRID) [PMID 28431233]; TRA2B (BioGRID) [PMID 28431233]; TRIM25 (BioGRID) [PMID 28431233]; TRIM71 (BioGRID) [PMID 28431233]; U2SURP (BioGRID) [PMID 28431233]; UPF1 (BioGRID) [PMID 28431233]; UTP20 (BioGRID) [PMID 28431233]; YBX1 (BioGRID) [PMID 28431233]; YBX2 (BioGRID) [PMID 28431233]; YBX3 (BioGRID) [PMID 28431233]; ZFR (BioGRID) [PMID 28431233]; ZNF346 (BioGRID) [PMID 28431233]; ZNF385A (BioGRID) [PMID 28431233].